Organism: Homo sapiens
Source: Enrichr library Orphanet Augmented 2021
Set type: genes associated with a disease
Resource: http://www.orphadata.org/

Genes (102):
FAM149A, AGAP1, MAPK4, MAP6, ARFGEF3, NKX2-1, SMIM10L2A, DCLK1, HS6ST2, CPE, ATP9A, ADCYAP1R1, HSPA12A, PCDH19, AQP4, CNTFR, GRID1, MAGI1, PHF21B, PCDHAC2, NUAK1, NDRG4, REEP1, GUCY1A2, SYT7,
PALM, BRSK2, LRP4, SHC2, SNAP91, ERBB4, AIF1L, WNK2, EPB41L1, STOX2, LONRF2, TMEM200C, DAB2IP, PRKAA2, SOBP, KIF1A, ADCY5, FAM13C, SRCIN1, ID4, KCNJ4, KCNQ2, GPRC5B, SEMA5B, EPB41L4B,
SMIM10L2B, LGI3, ARHGAP44, CRTAC1, INPP5J, HCN4, LINGO1, LIFR, CTNND2, HMGCLL1, PRIMA1, SLIT2, ASTN1, SRRM3, SLC6A1, ENTREP1, ABCC8, NEO1, TMEM59L, MPP2, MARK1, UNC5C, PPP1R9A, PRR36, LRRC4B,
EFNB3, BMP7, SLC25A27, TMEM179, COBL, RIMS4, C2CD4C, PTPRU, JPH3, MAPK8IP1, CSPG5, ADGRB2, ANK2, SH3GL2, ZNF423, CKB, OBSL1, ASXL3, NEBL, EPHA7, LIMCH1, TMEM178B, ARNT2, PCLO, CAP2,
SFTA3, SCN4B

Set: Benign hereditary chorea ORPHA:1429
